Organism: Homo sapiens
Source: Enrichr library GO Biological Process 2026
Set type: genes annotated to a Gene Ontology biological process
Resource: http://www.geneontology.org/

Genes (46):
- HFE (homeostatic iron regulator)
- LDLRAP1 (low density lipoprotein receptor adaptor protein 1)
- HIP1R (huntingtin interacting protein 1 related)
- BICD1 (BICD cargo adaptor 1)
- AAK1 (AP2 associated kinase 1)
- RAC1 (Rac family small GTPase 1)
- HIP1 (huntingtin interacting protein 1)
- C3 (complement C3)
- BMP2K (BMP2 inducible kinase)
- SNAP91 (synaptosome associated protein 91)
- SGIP1 (SH3GL interacting endocytic adaptor 1)
- PROM2 (prominin 2)
- APOA5 (apolipoprotein A5)
- CCL21 (C-C motif chemokine ligand 21)
- APOC3 (apolipoprotein C3)
- LRPAP1 (LDL receptor related protein associated protein 1)
- MKLN1 (muskelin 1)
- CCDC32 (coiled-coil domain containing 32)
- IL4 (interleukin 4)
- USH1G (USH1 protein network component sans)
- ADIPOQ (adiponectin, C1Q and collagen domain containing)
- TF (transferrin)
- RSPO1 (R-spondin 1)
- PIK3CB (phosphatidylinositol-4,5-bisphosphate 3-kinase catalytic subunit beta)
- CCL19 (C-C motif chemokine ligand 19)
- ARF1 (ARF GTPase 1)
- TNK2 (tyrosine kinase non receptor 2)
- CLU (clusterin)
- ARF6 (ARF GTPase 6)
- SMAP1 (small ArfGAP 1)
- PICALM (phosphatidylinositol binding clathrin assembly protein)
- VTN (vitronectin)
- DKK1 (dickkopf Wnt signaling pathway inhibitor 1)
- ANKRD13A (ankyrin repeat domain 13A)
- CCR7 (C-C motif chemokine receptor 7)
- ARAP1 (ArfGAP with RhoGAP domain, ankyrin repeat and PH domain 1)
- RAB21 (RAB21, member RAS oncogene family)
- CBL (Cbl proto-oncogene)
- ANKRD13B (ankyrin repeat domain 13B)
- PPT1 (palmitoyl-protein thioesterase 1)
- ANKRD13D (ankyrin repeat domain 13D)
- SERPINE1 (serpin family E member 1)
- B2M (beta-2-microglobulin)
- APOC2 (apolipoprotein C2)
- FLOT1 (flotillin 1)
- APOC1 (apolipoprotein C1)

Gene list: Regulation of Receptor-Mediated Endocytosis (GO:0048259)
